GO term: negative regulation of complement activation, alternative pathway
Species: Bos taurus
Database: Gene Ontology annotations
Description: Any process that stops, prevents, or reduces the frequency, rate or extent of complement activation by the alternative pathway.
Identifier: GO:0045957
Synonyms: down regulation of complement activation, alternative pathway; down-regulation of complement activation, alternative pathway; downregulation of complement activation, alternative pathway; negative regulation of complement cascade, alternative pathway
Parent terms: is a regulation of complement activation, alternative pathway; is a negative regulation of innate immune response; is a negative regulation of complement activation
Regulates: negatively regulates complement activation, alternative pathway
Aspect: biological process
Evidence codes: IBA biological aspect of ancestor; IEA electronic annotation

Genes annotated directly (1):
- VSIG4 (V-set and immunoglobulin domain containing 4): involved in, IBA; IEA
